RABL6
Homo sapiens, Harmonizome dataset Pathway Commons Protein-Protein Interactions

RAB, member RAS oncogene family-like 6. This gene encodes a member of the Ras superfamily of small GTPases. The encoded protein binds to both GTP and GDP and may play a role in cell growth and survival. Overexpression of this gene may play a role in breast cancer tumorigenesis, and pseudogenes of this gene are located on the long arm of chromosome 2 and the short arm of chromosome 18. Alternatively spliced transcript variants encoding multiple isoforms have been observed for this gene. [provided by RefSeq, Dec 2011] (NCBI Entrez Gene Database, 55684)

Link: http://www.ncbi.nlm.nih.gov/gene/55684
Set type: interacting protein
Association: protein-protein associations from low-throughput or high-throughput protein-protein interaction data
Measurement: association by data aggregation

Genes (663):
ABO, ABR, ACADVL, ACAP2, ACBD5, ACOT11, ACP1, ACSL3, ACSL5, ACTB, ACTG1, ACTN1, ACTN4, ADAM10, ADAP1, ADD1, ADD3, ADRM1, AGK, AGPS, AHNAK, AIDA, AIP, AKT1, AKT1S1,
ALDH1B1, ANKRD11, ANXA1, ANXA11, ANXA2, ANXA3, ANXA4, ANXA5, ANXA6, ANXA7, ANXA9, AP1B1, AP1G1, AP1M2, AP2A1, AP2B1, AP3D1, AP3M1, AP3S1, ARAP1, ARCN1, ARF1, ARF3, ARF4, ARF5,
ARF6, ARHGAP1, ARHGAP35, ARHGAP8, ARHGEF10L, ARHGEF7, ARL1, ARL2, ARL6IP1, ARL8A, ASAH1, ASPSCR1, ATG5, ATG7, ATM, ATP1A1, ATP6V0C, ATP6V0D1, ATP6V1A, ATP6V1B2, ATP6V1C1, ATP6V1C2, ATP6V1D, ATP6V1E1, ATP6V1G1,
ATP6V1H, B3GAT3, BAZ1A, BAZ1B, BCAP29, BCAP31, BCCIP, BET1, BIN1, BLOC1S5, BLOC1S6, BRME1, BZW1, BZW2, CAB39, CACYBP, CADPS2, CALCOCO2, CALR, CAND1, CANX, CAPZA1, CAPZB, CASK, CCDC50,
CCND1, CD44, CD46, CD81, CD9, CDC42, CDC42BPB, CDC5L, CDH1, CDIPT, CDK1, CDK4, CDK5, CENPV, CFL1, CHD3, CHD4, CHMP1A, CHMP1B, CHMP2A, CHMP4B, CHMP5, CHP1, CISD2, CKAP5,
CLDN3, CLIC1, CLTA, CLTC, CNN2, CNOT9, CNPY3, COG3, COG4, COMMD3, COPA, COPB1, COPB2, COPE, COPG1, COPZ1, CPNE1, CPNE3, CPT1A, CSE1L, CSK, CSNK1A1, CSNK2A2, CTNNB1, CTNND1,
CTR9, CUL3, CYFIP1, CYTH1, CYTH2, CYTH3, DCTN2, DCTN3, DGKK, DGKQ, DIAPH1, DIDO1, DNM2, DNMBP, DOCK1, DOCK5, DOCK6, DRG1, DST, DSTN, DTYMK, DUSP23, DUSP3, DYNC1H1, DYNC1I2,
DYNC1LI1, DYNC1LI2, ECPAS, ECSIT, EHD1, EHD4, EIF2B1, EIF2B2, EIF2B3, EIF2B4, EIF2B5, EIF2D, ELMO3, EML4, EPB41L2, EPCAM, EPHA2, EPS15, EPS8, EPS8L2, EPS8L3, ERAP1, ERGIC1, ERGIC3, ERLIN1,
ERLIN2, ESYT1, ETHE1, EXOC1, EXOC2, EXOC3, EXOC4, EXOC5, EXOC6, EXOC7, EXOC8, EZR, FANCI, FAR2, FASN, FDFT1, FEN1, FGD4, FLNA, FLNB, FLNC, FLOT1, FNBP1L, FNTA, FRMPD3,
G3BP1, G6PD, GAA, GAPDH, GBF1, GCN1, GDI2, GET4, GIGYF2, GLYR1, GNA11, GNAI1, GNAI2, GNAI3, GNAS, GNB1, GNPAT, GOLIM4, GOLPH3, GOPC, GOSR1, GOSR2, GPRC5A, GRB2, GRIPAP1,
GSK3B, HADHA, HADHB, HCFC1, HGS, HLA-A, HLA-B, HLA-C, HLA-H, HOOK1, HSD17B4, HSDL2, HSPA1B, HTT, IFIT5, ILKAP, IPCEF1, IPO7, IQGAP1, IQGAP2, IQGAP3, IST1, ITGA2, ITGA3, ITGA6,
ITGB1, ITGB4, JAK1, KIF1A, KIF20B, KIF2A, KIF4A, KIF5B, KIFC1, KLC1, KLC2, KLC4, KPNB1, KRAS, LAMP1, LBR, LDHA, LGALS3, LGALS4, LGMN, LGR5, LIN7C, LLGL2, LMO7, LRCH4,
LRP10, LRPPRC, LRRC57, LRRC59, LRRFIP1, MAD2L1, MAGED2, MAP2K3, MAP2K4, MAP4, MAPK1, MAPK14, MAPK3, MAPK7, MAPK8, MAPK8IP3, MAPKAPK3, MAPRE1, MARCKSL1, MARK2, MCM2, MDFI, MDM2, MED29, MOSPD2,
MSN, MTOR, MVP, MX1, MYH14, MYH9, MYL12A, MYL6, MYL6B, MYO18A, MYO1D, MYO1E, MYO7B, MYOF, NAA15, NACA, NAPG, NCAPG, NIBAN2, NIPSNAP1, NIPSNAP2, NKX3-1, NRAS, NRBP1, NRF1,
NSDHL, NSF, NSMCE3, NTPCR, NUDC, NUDT4, NUP50, NUP85, OSBP, OSBPL10, PDCD4, PDCD6, PDCD6IP, PDS5A, PDS5B, PDZD8, PFKL, PFKP, PGAM1, PGAM5, PHB1, PHB2, PHGDH, PHLDB1, PIGS,
PIK3C2B, PIK3R1, PIN1, PITPNA, PITPNB, PKM, PKN2, PLA2G4A, PLA2G4B, PLEC, PLEK2, PLEKHA2, PLEKHA5, PLEKHA7, PLEKHF2, PLEKHG3, PLEKHH1, PLIN3, PLLP, PLS1, PLXNB2, POTEE, PPM1A, PPP1CA, PPP1CB,
PPP1R7, PPP1R9B, PPP2CA, PPP4R3A, PPP5C, PRAF2, PRKAB1, PRKAG1, PRKAR2A, PRKCD, PRKDC, PRRC1, PSEN1, PTGES2, PTGFRN, PTK2, PTP4A1, PTPN1, PTPN9, RAB10, RAB11A, RAB11B, RAB13, RAB14, RAB17,
RAB18, RAB19, RAB1A, RAB21, RAB23, RAB2A, RAB33B, RAB35, RAB3GAP1, RAB43, RAB5A, RAB5B, RAB5C, RAB6A, RAB7A, RAB8A, RAB9A, RABAC1, RABEP1, RABL3, RAC1, RAC2, RACGAP1, RACK1, RALA,
RALB, RAN, RANBP1, RANBP17, RANGAP1, RAP1A, RAP1GDS1, RAP2B, RAPGEF4, RASL11A, RBPMS, RBX1, RDX, REPS1, RHEB, RHOA, RHOC, RHOG, RHOT1, RHOT2, RIF1, RIMS1, RINT1, RMND1, RPN1,
RPN2, RPRD1B, RPS6KA5, RRAS, RRAS2, RSF1, RSU1, RTN3, SACM1L, SAMHD1, SAR1A, SARNP, SCAMP1, SCAMP2, SCAMP3, SCARB2, SCCPDH, SCFD1, SCFD2, SCP2, SDF4, SEC22B, SEC23A, SEC31A, SEC61A1,
SEC61B, SEL1L, SEPTIN10, SEPTIN11, SEPTIN14, SEPTIN2, SEPTIN7, SEPTIN8, SEPTIN9, SFT2D3, SFXN1, SGK3, SGPL1, SHB, SIGMAR1, SKP1, SLC25A1, SLC25A24, SLC25A3, SLC25A33, SLC25A5, SLC30A9, SLK, SMAD2, SMAD4,
SMC1A, SMC2, SMC3, SMC4, SNAP23, SNAPIN, SNF8, SNPH, SNX1, SNX12, SNX13, SNX14, SNX2, SNX3, SNX4, SNX5, SPECC1L, SPINK7, SPTAN1, SPTBN1, SQOR, SRP14, SRP54, SRP68, SRP72,
SRP9, SRPK1, SSRP1, STAG1, STAM, STAMBPL1, STARD10, STARD5, STAT1, STAT3, STEAP3, STOML2, STX12, STX16, STX17, STX18, STX3, STX4, STX5, STXBP2, STXBP3, STXBP5, SWAP70, SYK, SYNE2,
SYNJ2BP, TAGLN2, TAP1, TAP2, TBC1D4, TEC, TFRC, TJP1, TJP2, TLN1, TLN2, TM9SF1, TMED10, TMEM109, TMEM33, TMOD2, TMOD3, TNFAIP8, TOM1, TP53, TP53BP2, TPD52, TPD52L2, TPM3, TPX2,
TRAPPC3, TRAPPC4, TRIM24, TRIM28, TRRAP, TSPAN8, TTC39B, TXLNA, TXLNG, UBC, UBE2N, UCHL3, UCK2, UHRF1, ULK3, UNC93B1, URGCP, USE1, USH1C, USP8, USP9X, VAC14, VAMP3, VAMP7, VAMP8,
VAPA, VAPB, VASP, VAV2, VIPAS39, VPS16, VPS18, VPS25, VPS26A, VPS28, VPS29, VPS33A, VPS33B, VPS35, VPS36, VPS37B, VPS4A, VPS4B, VPS51, VSNL1, VTA1, VTI1A, WASF2, WASHC2A, WASHC2C,
WASHC3, WASHC4, WASL, XPO1, XPO4, XPO7, XPOT, ZC3H15, ZFPL1, ZFYVE1, ZW10, ZWILCH, ZWINT
